Organism: Homo sapiens
Source: GenCC gene-disease validity submissions

Genes (8):
- GREB1L (GREB1 like retinoic acid receptor coactivator): supportive (autosomal dominant, Orphanet) PMID:29100090 PMID:29100091
- FREM2 (FRAS1 related extracellular matrix 2): supportive (autosomal dominant, Orphanet) PMID:21900877 PMID:24700879
- BMP4 (bone morphogenetic protein 4): supportive (autosomal dominant, Orphanet) PMID:21900877
- UPK3A (uroplakin 3A): supportive (autosomal dominant, Orphanet) PMID:15888565
- FRAS1 (Fraser extracellular matrix complex subunit 1): supportive (autosomal dominant, Orphanet) PMID:21900877 PMID:24700879
- FREM1 (FRAS1 related extracellular matrix 1): supportive (autosomal dominant, Orphanet) PMID:20807610 PMID:24370773
- DSTYK (dual serine/threonine and tyrosine protein kinase): supportive (autosomal dominant, Orphanet) PMID:17273976 PMID:23862974
- RET (ret proto-oncogene): supportive (autosomal dominant, Orphanet) PMID:21900877 PMID:24429398

Disease: renal agenesis, unilateral
Identifier: MONDO:0019636
